Organism: Xenopus tropicalis
Source: Alliance of Genome Resources disease annotations
Evidence codes: IEA electronic annotation

Associated genes (7):
- wnt2b (Wnt family member 2B): implicated via orthology, IEA based on WNT2B (Hsa)
- myo1a (myosin IA): implicated via orthology, IEA based on MYO1A (Hsa)
- stx3 (syntaxin 3): implicated via orthology, IEA based on STX3 (Hsa)
- acsl5 (acyl-CoA synthetase long chain family member 5): implicated via orthology, IEA based on ACSL5 (Hsa)
- plvap (plasmalemma vesicle associated protein): implicated via orthology, IEA based on PLVAP (Hsa)
- grwd1 (glutamate-rich WD repeat containing 1): implicated via orthology, IEA based on GRWD1 (Hsa), grwd1 (Dre)
- XB940087 (uncharacterized XB940087): implicated via orthology, IEA based on PERCC1 (Hsa)

Further genes annotated to more specific terms (12):
cdc42, dgat1, epcam, gucy2c, myo5a, myo5b, myo5c, neurog3, slc26a3.2, slc26a3.3, slc9a3, spint2

Disease: congenital diarrhea
A diarrhea that is characterized by frequent loose or liquid bowel movements where the disease is present from birth.
Identifier: DOID:0060774
Parent terms: is a physical disorder; is a diarrhea
Child terms with annotated genes: congenital secretory chloride diarrhea 1 (2); microvillus inclusion disease (4); congenital diarrhea 5 with tufting enteropathy (1); congenital secretory sodium diarrhea 8 (1); congenital diarrhea 7 with exudative enteropathy (1); congenital malabsorptive diarrhea 4 (1); congenital diarrhea 6 (1); congenital secretory sodium diarrhea 3 (1)
